Set: REACTOME_FATTY_ACIDS_BOUND_TO_GPR40_FFAR1_REGULATE_INSULIN_SECRETION
Species: Mus musculus
Database: MSigDB 2026.2.Mm, Reactome pathways
Description: Fatty Acids bound to GPR40 (FFAR1) regulate insulin secretion
Exact source: R-MMU-434316

Members (7):
Ffar1, Gna11, Gna14, Gnaq, Plcb1, Plcb2, Plcb3
